stratum lacunosum-moleculare of rostral CA1
Homo sapiens, Harmonizome dataset Allen Brain Atlas Prenatal Human Brain Tissue Gene Expression Profiles

Set type: tissue
Association: gene-tissue associations by differential expression of gene across tissues
Measurement: gene expression by microarray

High expression (1579):
MAGEA9 PKNOX2 MAP3K9 SEC61A1 GNA15 COXFA4L2 RPS2P32 PDE8A MEX3D GFI1B SLC67A1-AS LPXN HAO2 OR8H3 SLC25A30 MIOX LOC148430 YDJC CHCT1 BCDIN3D WHRN RPL23AP82 JPH3 MAP3K10 CCDC85C
FRMPD3 ELMOD3 RAB17 RPSAP9 ZNF721 SGSM2 FXYD6 FYTTD1 IL17D HAPLN3 LVRN SLC35D1 ZBTB4 ADAMTS13 SLC25A6 PRPH2 FBXO41 CHST5 KCTD21 EEF1G PPP1R12C SH3BGRL IRAK4 PIK3R6 KLHL10
PHKA1 RPS2 HIGD1C DOLPP1 ZNF671 GPAA1 NKX2-8 BTBD8 RPSAP52 OGT ADRA2C KRABD3 TSPO2 RPL12 DNAH17 KCNH3 ZNF22-AS1 RPL35 FGF13 NLE1 CTCFL RAB43 MNX1-AS1 RPL13AP17 NCBP2
TAF10 TNFSF15 LRRC56 ANKAR FTL CASTOR1 GPT2 MROH3P PCSK4 IZUMO1R FXYD2 MOB1B EBF4 RPL23AP7 RFNG APPBP2 CYP51A1 CHRNG FOXI2 ZGLP1 C4orf36 GP1BB RPL14 CA4 LOC646719
HROB MRPL36 TIMM50 TMEM86B OR10J3 RUBCN CSPG4P2Y ADAM8 MAMSTR SNX3 SLC35A4 TOR1B ZNF853 LOC648771 AGXT2 CCNH KIF12 PITX1 SPEG MMP28 CYP20A1 SLX9P1 RHPN1 SSBP4 MYOG
WFIKKN1 FLJ37035 SLX9 HSPBP1 TMEM272 FN3K SLC12A6 ERGIC3 HMGCS2 USP34 PLA2G2A ZNF157 GSDMB NLRP4 CCNY SERPINF2 ATF7IP2 DENND4B UBXN8 WBP1 LYNX1 MCF2L2 ANGPTL8 CFP TSC2
CDPF1 SAMD14 HSPC081 VGLL3 PEX7 REXO1 ZNF213 VAX2 NLRP1 NPIPB8 BOLA3 AFG1L RPSAP15 RALB HOGA1 ELOVL1 ITGA2B DPEP2 FADS6 C1QTNF9 LOC401480 LTO1 CYP4F11 MFSD2A NF2
TBCK CSPG4 ABHD17AP3 ASPNAT MUS81 PLA2G5 ZNF592 IL6 RCOR3 CBLC RHEX NANP CSMD2 FAHD2B ELAC1 CPO CIMAP1D KRT27 RFESD CHRNB1 APOA4 XDH ZNF469 MAB21L3 C3orf36
MAIP1 PEX10 NPIPB5 ITGA1 CATSPERG GAB4 PYGM CIMIP7 ABHD17AP4 LOC728613 CASP12 CPA3 DMBT1 CD3D AZIN1 SELENOK SIRPD PFAS TAFA5 SLC39A8 ADGRF4 FXR2 LYG1 GDF3 ABCC11
MAGEB16 LOC100133091 PPP2R5A IQSEC3 SNHG32 KRTAP5-1 ZNF600 GOLGA7B BMP8B ZBTB47 LINC01312 GJC2 CTBP1 ACSM1 TRAPPC3L LOC100190986 FOXI1 MTND4P12 CT62 PRDM9 NTNG2 RRN3P1 DOCK1 B4GALT2 CSTA
USF2 DCAKD CD79A MT1A ATOH8 OR13H1 ZMAT5 PPP1R16A FTH1 FAM181B SLC44A1 CTXN1 HRK SPX MYL3 PHYHIPL C8orf44 PGAP3 ENHO DLX3 CDH1 SLC22A11 BEAN1 SPINK4 FAM215A
MFGE8 LRP3 KRTCAP2 SFXN5 TPD52L2 TP73 PACS2 TBC1D3F USHBP1 CCDC7 PTF1A FBF1 C14orf132 SNF8 AOC1 SCMH1 SLC25A35 LOC729683 SF3B4 SLC9A8 SPATA17 IRAK1 DGAT1 FASTK HPR
FOXL2 PNMA8B TMA7 TMEM119 MGAT5 PDXK LOC401021 RETREG3 ADAM2 AQP7P1 TDO2 TRIM62 UCA1 GATAD2A LOC220077 PTGIS PPP1R16B HOXC6 HEY1 YBX1 TCF7 GPN2 FOXS1 NEURL1 SS18
TTC19 PLEKHM2 GATD1 TGM7 OR2T12 CCDC81 SEC14L5 POFUT1 ZNF880 HTRA4 CPSF4L BRICD5 RHBDL1 LINC02897 KRTAP17-1 LINC02914 PRY2 TNXB RCL1 LOC644083 KCNA2 CCDC13 RPL13AP5 SPACDR LINC00479
SLC34A2 SLC2A1 PPY FAM187B WBP1L SERTAD3 THAP5 LPO EMC2 PPP1R3G BAALC STARD5 SERPINA6 FLJ13224 APH1A UFC1 ABHD17A NDUFB11 LOC79999 TNFRSF13C ETV7 OXNAD1 C16orf78 PPP1R3C LOC100130264
PRR29 CEACAM20 NPIPA5 ADAMTSL4 NOXRED1 WFDC5 NPW ATL3 ZNF641 TNS3 NRARP MYO1G IL17B SKI SPATA32 LOC646513 LCE3E USE1 KCNQ2 SSR2 GPR107 GNA11 FILIP1L PDK1 RAC3
RIPOR3 COX20 TAS2R19 NUDT6 TMSB10 GAPT AJM1 CCDC157 RLIMP3 MEFV OR10H5 ASIC3 ZBTB7A SLC38A12 SLC27A1 PTGER2 SYK CYP1B1-AS1 NOL7 SLC52A3 HDDC2 HIGD1B SLC14A1 MIA IP6K3
ATAD3C ADAMTS2 GLB1L SLC30A1 FGF21 PIPOX RAB5A AZGP1 PLD6 SUPT4H1 MRPS7 C8orf58 FBRSL1 NOL12 HNRNPH2 CCNYL1 UQCRBP1 LOC645769 GAPDH C1QTNF9B BOK GJA5 ADGRL4 MAGI2 OSBPL7
RHBDL3 MSMO1 RPS19 SLC13A5 LMOD1 ZBTB20-AS1 LOC100289026 LOC100133315 PER3 MTSS2 ST6GALNAC6 FAM170A SLCO1A2 FBXL13 SMIM19 KCTD3 LAMA4 RNF121 TMEM125 SNAI3-AS1 TMEM105 OR2T6 DCAF12L2 SLC2A4RG TEK
ZNF468 ITGA5 UMOD GPSM1 RNH1 CYP4F2 NRN1L TMEM88 POLR2A EXOSC1 RPL13AP6 INSIG1 EXTL1 ARPIN KCNJ8 HDAC5 DDT CENPO ANP32CP PDXDC2P CRCP ZFP42 AKR1C6P YBEY MRPL20
GNA12 PMCHL2 SLC10A7 RASGEF1B POLR2G PDX1 THOC6 ITGAE KCTD15 DUX4L15 DHRS7B CYP11B2 DVL1 RPL13 OR10A2 TPGS1 CSAG1 LYRM4 C2CD4C INAVA SLC27A5 VARS2 FCER1A HAMP NDUFB6
SHANK3 NUDT17 LIX1L SSR3 GOSR2 SHE H1-7 CHST13 TMED10 CRLF2 SOX17 ZNF92 WDFY3-AS2 NDUFS3 MMRN2 KCNQ1DN PABPC4 RNF2 LOC113230 INVS IL3RA EFHD2 TMEM165 LHFPL5 NR1H3
MUC4 PWAR5 FAM221B PCDHGB3 MT1F NDUFB4 C2orf42 CRISP2 RAPSN LOC728175 CHRM5 B3GALT5-AS1 PTGFRN EEF1AKMT3 ZNF507 PAX4 LRRC14 P2RY14 COBLL1 PLEK2 CTAGE1 PSKH1 SEC61G SPIRE2 NHS
LINC00543 FITM1 MIER2 HSDL2-AS1 TM4SF18 TRIM74 SPACA3 NSUN4 MYL6B RPL37A DOK6 TRAPPC14 TBX5 SCRIB RELA ADAM15 PTBP1 CGA LOC346329 VCAN GNB4 DNAJB8 EGFL8 NRTN ANP32D
LOC254028 THBD KCNK15 TBC1D27P TMEM263 RNF216 GUCA2B FAM162B WTIP TMEM80 MAX SLC25A1 LEFTY2 MAFIP LCE1E GUCA2A GBP5 WNK4 PWWP2B BET1L LBX1 PAX7 NOL6 FAM163A HIPK4
ST6GALNAC1 KCTD13 CDK5R1 TBC1D2B ABCC6 COG3 MUC6 GPER1 SLITRK6 AIFM3 KRT23 LINC02875 LOC400943 PPP1R3F SLC6A12 RASD2 RNPC3 CHAD ACOT2 GPSM3 SNTA1 EBPL SLC25A5P1 DEFA3 TATDN2
MARVELD2 SLPI TMCO1 FGFRL1 FLVCR2 UPK2 LIME1 UBA52 HAPLN2 STEAP4 ZFAND3 ZNF74 SGPL1 SCAMP1-AS1 RANBP3L RNF31 EREG OR7E91P OR51M1 LCE6A SCD MIR9-1HG CD34 MUC16 IFIT3
LTBR ADIRF NR1I2 MRPS22 KRTAP10-10 TYRO3 KLF15 PBX2 BMP15 B3GAT1-DT METRN EAF2 ZNF407 C10orf71 GAS2L1 ST20 HTR3C SIPA1 NDUFA11 TMEM140 LINC00654 PTX4 CHRM4 OR6B3 C8orf74
RGS5 SULT1E1 NHLRC4 GCSH MTX3 ARRDC1-AS1 HELT IQUB DBI TNFRSF9 ZNF714 FOXB1 IL17RB CETN4P MEGF6 TMED1 CXorf65 POLR2K PDE3A RAB34 DDN SNPH ATG3 SLC25A51 DPY19L3
ALDH4A1 LETR1 LOC100129852 TRIM14 TMEM51 OTUD6A KRTAP19-8 HAPLN1 PRDM5 CAPN10 PTRHD1 APOC3 PPDPF IDE ZNF750 LOC442113 ACSF2 GRAP2 LINC00942 ZNF595 FLJ16124 ERO1B ISG20 FLNC ANKRD20A8P
BCR RNF126 MAPKAP1 KCNJ2-AS1 TIGD4 ANKRD20A12P SOX6 CXCR5 LEPROT LOC100129455 SOAT2 SNAP23 PAAF1 PRRG2 OR51G2 GAREM2 FABP4 SYNPO SLC6A1 PKD1P1 PIGC OSGIN2 SGCD PLXNB1 FAM181A
RIDA SLC7A9 FOXD2-AS1 HTR3A PDZD11 HOPX KLF2 APOL3 PRXL2C ABCG2 TRIM8 SLC35F1 RGS12 AUP1 TSLIG1 TBC1D23 LOC493754 ACO1 LOC401913 WASF3 CASKIN1 LLPH EDNRA SLC50A1 GPR3
SLFNL1 GSTM1 APOD OR5L2 FGF8 ZFAND1 IFT46 CIROZ LY6G5B NDRG2 SPATA42 BCORP1 PBOV1 OR4D2 AGT CDK15 CIDEB SLC25A48 PRDM11 BCAM CLPP MIB2 RNASE2CP LYLDT1 IFNA1
HIC1 MOCS1 EGFR BCHE APCDD1L MAMDC4 GDF11 TEDC1 SLC71A2 B4GALNT4 DDIT4 ZNF812P HHLA1 OASL CSAG4 BLM KAT7 INTS1 MLXIPL NPHS2 CT45A6 JOSD2 ZNF730 LBH MRPL2
YIF1A ADHFE1 IGFBP7 LRRK2 CRYL1 ITM2A UGT2B11 ICAM2 SPACA6 NUP210L FAM168B PMCH FRG2 MXD4 SLC25A18 SCRT2 VSX1 BSPH1 EIF3G RPL3P2 MSI1 ANKRD13C-DT LINC00632 ADD3 SAMM50
SEMA6B OR13C8 UQCRB RELN SYCP2L ACBD4 AQP4-AS1 CLEC3B LCAT DHX33 MUC12 PLA2G4E GALM CZIB WDCP RPS10 SCAMP5 PKN2 IL13 FBXO2 ADGRF2P MAP2K5 KIR3DL1 RNF157 CLDN2
PAFAH1B2 GLUL GLUD2 DTNA CRACDL NXPH4 IRAK2 WWC2-AS2 ZC3H10 SLC25A31 SFT2D1 SUMF2 TPT1P9 PRPF4 F3 TBXT ACSL5 DENND2A SPMAP2 FBRS CASKIN2 RASSF3 HFM1 IFNL1 MAGEB1
PCDH18 HCG22 RPL23AP53 TGFB3 AP2A1 RAPGEF1 PTGFR MAGEA2 HMX3 OR5AP2 ACKR2 ANKRD9 CGRRF1 SRMS SLX4 LOC155060 ZNF541 CXCL14 C10orf53 RBSN WNT6 ZNF219 ZNF777 HGC6.3 WDR37
TMC4 FLJ36848 C18orf32 LAMC3 DGCR6 ZNF117 C19orf53 GSX1 ZC2HC1C PRKACG SCARF2 RBBP4P1 OR6Y1 ATP13A5 ZC3H12C NKAIN4 HSPA12B NPCDR1 MELTF DUSP8 QRFP PSPH COL10A1 FGFR4 OR10J5
DLX4 CCDC83 MED9 ABCD2 OVOS1P DGCR6L BAP1 FYCO1 MOS ECT2L MGAT4D LMX1A LOC100288570 DSP ETFRF1 KCNV2 TRMT2B FNDC10 CYP4A11 OR4C16 DPT OR4D5 MAP1LC3C FABP12 PI16
NPAS3 FMO5 ARHGEF26 ZNF358 OR2W5 IDH2 NATD1 ADCK1 EIF3F DUSP15 ODAD1 P2RY1 SMC6 WWC2 CCDC177 ANAPC1 LINC00999 ASCC1 RPS5 IFI27 SLC9A2 VWA7 SP6 TSPAN32 OR14C36
DUSP29 GIMAP7 PIDD1 TMCC2 SPHK2 PGF RABGGTB TPT1 IQGAP1 DCTD CKMT2 EN2 LILRP2 CACNA1H CA2 BCAN CTNND1 SPINK6 NPIPB4 CNOT9 LOC100130938 LRRK1 ATP6V0E2 SNORD22 ZBTB9
LURAP1L CHST7 ASIP TTR EPAS1 RPL29 BTBD17 ZNF544 LOC100287430 C7 PAQR8 GJB6 LINC00957 CFAP141 MIR9-2HG HSPE1P7 SMAD6 PKP4 NDNF NPIPA3 CPLANE2 SIDT2 NTSR2 TEX12 TLE2
PRDM12 MTMR8 PAQR6 KDSR POLR3H CLEC2B ZCCHC24 ERCC2 ZNF429 TEX101 DYRK4 LARGE2 HSD17B1 PLA1A ZNF737 IL19 FADS2 TNFSF10 SLC34A3 ZNF43 MICALL1 MT1G NEDD8 TTTY6B PTPN22
HOXC11 PRND KIF24 CBLL2 RECQL4 PGAP6 CYP3A5 TRIM47 CTRC MYO5C HIKESHI FIBIN LOC407835 ARC SRARP ZNF676 ZNF141 LOC729859 IFIT5 CACNA1A ZMYM6 CROCCP2 CDKN2A GSTM4 CTRB2
CA5A RAB20 SCGB1A1 MICOS13 CT47A3 TMEM234 FAM216B AKR7A2P1 FOXF1 LOC442293 ADCY4 KRT14 TLR9 ALDH2 TSPAN9 PRAP1 THSD1 SLC6A17 MMAB OR7D2 DLL4 EXOSC6 PPTC7 ZNF962P STOML3
CPLX2 USP30-AS1 LTBP4 TRMT61A SLC7A5P2 TMEM191B CLEC9A APOB CBY3 EDEM2 MRPS25 TSPAN11 NLRP12 RBP7 ZAP70 CHRNA10 ID1 CST5 H1-9P C20orf204 RNASE2 ZNF66 DGKQ FAM199X HSD17B14
GRM2 ZNF579 TRIM39 LOC100130700 SELP ATPSCKMT HES2 NAGLU HLA-DQB2 HEY2 IRX6 TEX15 DSC1 THBS2 PRR18 OR51S1 TSC22D4 LSM3 ZNF85 STARD3 P2RX6P SETD9 IL15RA MREG UBXN6
CYB5A PHLDA3 RNF145 PTGS1 ZNF597 SELENOP IL2RB LAMTOR5 LINC01144 HPDL RNF125 TSR1 LY6G6F DPP8 TTYH1 ZNF56P COG7 SPINK5 ZNF705D EFHD1 KLF16 PGAP2 CAVIN3 CIC SDHAF2
AR HAR1A ZDHHC4 SEPTIN7 MED12 PRR22 LOC100132831 SLC25A2 UAP1L1 MYH15 PRSS35 SLC9A3 LYPD2 ZNF208 TIMP3 GNG11 TTC21A NUDT9P1 LRRC20 KCTD8 PLXNB3 LOC729973 GPR63 FAM194C SMAD7
GRID1 TRMT2A LOC440311 DEFB128 KAT2B ANO9 TRMT11 WHAMM C1QTNF4 PTPRB HEATR5A TRIB1 XTBD1 SACK1H TSPY1 COX6A1 TTLL4 NRIP2 ZNF513 IL5RA TPSAB1 SNX8 DLGAP1-AS2 ZNF347 SRY
HDAC4 RSBN1L ZNF728 RPS10P7 ESM1 ABCA12 PIRT LOC100130507 NPVF SLC39A12 TMBIM1 LOC728637 SLC26A6 GKAP1 BRMS1L CARMN RPL32 CYB5R3 DNASE1L3 FBXL9P DKFZP434F142 POLR2J RNF138 CXCL1 MST1L
RTL1 BMP7 TBC1D16 CXCR2 LOC100131170 RACK1 ZNF91 REPIN1 DAD1 TMED7 TMEM135 XRCC2 CLEC10A PON2 UBE2NL NIBAN2 RPL29P2 ANKRD30B ENTPD7 TTTY15 ADORA2B NCAN IFRD2 SPRR3 CAMKMT
FGFBP3 LOC389607 ZNF483 RILPL1 OR6C74 LINC00687 RPS26P11 CLCF1 MVB12B UBE2E1 GBP2 PRB4 INSYN2A MOGAT2 PLAC4 NECAP2 SREK1 C1orf54 MROH7 PEBP4 DENND6B RIPK1 DLGAP3 SLC13A2 MZT2B
LOC729305 GPRC5B BNIP3 ORM1 DOC2GP HPS1 SRP14P1 PPP1R1C LRRC18 TMEM209 TRAF3IP3 LIMD1 RFPL4A CA9 FTMT MMD2 NME2 PSORS1C2 ENPP7 SPN WNT7A NAXE TIMD4 NPIPB15 BBLN
POU4F2 RPL7A NSMF ALOXE3 NHEJ1 ID3 ACP6 ARMC12 HELZ2 RAB31 FOXI3 INSM2 MPRIP CCDC163 LINC00689 RPL23A CYP11B1 UBAP1L SYTL3 NADK2 DZIP1 ITPK1 TGFBR3 CDK13 CLDN5
OR4A15 MSTO1 CSGALNACT1 TP63 NFKB1 NRAP GRHPR ZBTB26 LIMK1 TSPOAP1 NECAB3 TAS2R39 S1PR1 GSN NCAM1 COASY NRAS ALDH16A1 STRC RNF181 S100A3 LOC441601 DENND2B BBS2 CTSV
ACP3 PARK7 GLYCTK MMP19 VMA12 NKX2-3 SPINDOC RXRG DEFB1 RTN4R GREM1 ZNF731P HMCN1 FGFR3 BMP8A GABBR1 LOC284441 BTBD2 PCK1 SPOCK2 CABCOCO1 RWDD3 SERTAD1 CYP4Z2P SLC38A6
S100G PPIB RDH10 METTL27 PHLPP1 PCYT2 TRPV4 CFAP53 PABPC4L FOXD1 PLCXD1 POTEJ GPM6B LXN SELENOF TSPAN10 ZCCHC12 CUEDC1 IFI44L RPS17 KIF6 RPF1 TBC1D13 BBS5 FGFR1OP2
TM4SF1 MPC1 SPMIP8 TBC1D29P FOXN2 CDH15 DLEU2 P2RX3 MT1H TCF21 HDGFL3 RPP14 LINC02076 IFFO1 ANAPC16 ADGRG1 ARHGEF18 HPSE2 RPSA KANK1 S100A2 FPGT RPL36 PTPRZ1 CNPY4
OR2L3 DDO RHBDF1 COX4I1 TOMM7 IPO4 COX5A TEDAR CCR7 UBXN11 CREM TRIM40 NLRX1 TLCD1 RIN1 XIRP2 PFDN5 TPSD1 ZNF680 CRX LRRC41 APH1B SND1 RRAS LINC00954
PHF12 COL25A1 TLK1 MAMDC2 ZFP91 C22orf31 COL27A1 USP54 KCNIP1 OR2L2 QPCTL POU5F1 CACNA1S IZUMO4 EEFSEC IGLON5 SLC7A1 LENEP SAP18 FAIM LCP1 KCNMB1 PADI4 FAM53B TMEM266
ARHGAP42 CSNK1D NHERF1 VWA3A FAM107A CHRAC1 ZNF681 RDH16 GJA4 ADCY5 S100A13 LOC439933 LOC642441 UQCRHP2 IGHG2 PIK3R2 AGK KANSL1-AS1 DZIP1L TACR2 JPX GAMT SH3TC1 UEVLD APOE
PRDX3 KCNJ15 PP12613 PLXNC1

Low expression (55):
- P3H3 (prolyl 3-hydroxylase 3)
- SLC67A2 (solute carrier family 67 member 2)
- NOL8 (nucleolar protein 8)
- DIXDC1 (DIX domain containing 1)
- EGR3 (early growth response 3)
- ZNF480 (zinc finger protein 480)
- ZNF132 (zinc finger protein 132)
- TRPC1 (transient receptor potential cation channel subfamily C member 1)
- LINC01128 (long independently transcribed non-coding RNA 1128)
- TYW1 (tRNA-yW synthesizing protein 1 homolog)
- PROX2 (prospero homeobox 2)
- RAD9B (RAD9 checkpoint clamp component B)
- PSMD1 (proteasome 26S subunit, non-ATPase 1)
- BNC1 (basonuclin zinc finger protein 1)
- TAS2R30 (taste 2 receptor member 30)
- URGCP (upregulator of cell proliferation)
- SLC22A13 (solute carrier family 22 member 13)
- PKM (pyruvate kinase M1/2)
- TBP (TATA-box binding protein)
- MBTPS2 (membrane bound transcription factor peptidase, site 2)
- PPM1E (protein phosphatase, Mg2+/Mn2+ dependent 1E)
- UBQLN1 (ubiquilin 1)
- NOC2L (NOC2 like nucleolar associated transcriptional repressor)
- TMEM236 (transmembrane protein 236)
- ZNF557 (zinc finger protein 557)
- CAPN3 (calpain 3)
- PITPNB (phosphatidylinositol transfer protein beta)
- NSD1 (nuclear receptor binding SET domain protein 1)
- HERC2P2 (HERC2 pseudogene 2)
- SPANXA2-OT1 (SPANXA2 overlapping transcript 1)
- HSPD1 (heat shock protein family D (Hsp60) member 1)
- LOC645181
- SLC11A2 (solute carrier family 11 member 2)
- ZNF140 (zinc finger protein 140)
- CEP120 (centrosomal protein 120)
- TUBA4B (tubulin alpha 4b)
- HPS4 (HPS4 biogenesis of lysosomal organelles complex 3 subunit 2)
- SMIM1 (small integral membrane protein 1 (Vel blood group))
- EBAG9 (estrogen receptor binding site associated antigen 9)
- GOLGA8EP (golgin A8 family member E, pseudogene)
- KLHL28 (kelch like family member 28)
- RAPH1 (Ras association (RalGDS/AF-6) and pleckstrin homology domains 1)
- RGPD4 (RANBP2 like and GRIP domain containing 4)
- TBC1D8B (TBC1 domain family member 8B)
- AOAH (acyloxyacyl hydrolase)
- ZNF79 (zinc finger protein 79)
- NUP50 (nucleoporin 50)
- UBE2H (ubiquitin conjugating enzyme E2 H)
- GATAD2B (GATA zinc finger domain containing 2B)
- SLC25A40 (solute carrier family 25 member 40)
- CALML4 (calmodulin like 4)
- SLC37A3 (solute carrier family 37 member 3)
- LINC00158 (long independently transcribed non-coding RNA 158)
- DRP2 (dystrophin related protein 2)
- PRPS1L1 (phosphoribosyl pyrophosphate synthetase 1 like 1)
